GO term: tolerance induction to lipopolysaccharide
Species: Canis lupus familiaris
Database: Gene Ontology annotations
Description: Tolerance induction directed at lipopolysaccharide antigens.
Identifier: GO:0072573
Synonyms: tolerance induction to LPS
Parent terms: is a tolerance induction; is a negative regulation of lipopolysaccharide-mediated signaling pathway; part of cellular response to lipopolysaccharide
Aspect: biological process
Evidence codes: IEA electronic annotation

Genes annotated directly (1):
- ACOD1 (aconitate decarboxylase 1): involved in, IEA
